Disease: Impaired pain sensation
Species: Homo sapiens
Database: DisGeNET, all sources
UMLS: C1837522
Class: Finding

Score 0.1 to 0.3 (41):
ABCA1, ABCD1, FBN1, FLII, GJB1, HARS1, HSPB1, IGF2, SNHG14, LIFR, NDN, NGF, NOTCH3, NTRK1, OPA1, PPP3CA, PRPS1, SCN9A, SNRPN, MKRN3, ELP1, HERC2, AIFM1, MFN2, MKRN3-AS1,
DEAF1, RAI1, KCNQ1OT1, CCT5, IQSEC2, NPAP1, MAGEL2, ALG13, SHANK3, PWAR1, EBF3, H19, CHAMP1, SNORD115-1, PWRN1, SNORD116-1
